Organism: Danio rerio
Source: Alliance of Genome Resources curated wild-type expression (part 1 of 3)
Aspect: zebrafish anatomy
Further genes annotated only to more specific terms: 1360

Genes expressed here (1041):
- a2m2e: (Larval:Days 7-13, RNA in situ) PMID:19011686
- aamp: (Pharyngula:Prim-15, RNA in situ); (Pharyngula:Prim-25, RNA in situ)
- abcb4: (Adult, RNA in situ) PMID:34921178
- abcd1: (Larval:Protruding-mouth, RNA in situ) PMID:28911205; (Larval:Day 4, RNA in situ) PMID:28911205
- acaa1: (Hatching:Long-pec, RNA in situ); (Pharyngula:High-pec, RNA in situ); 1 more
- ace: (Larval:Protruding-mouth, RNA in situ); (Larval:Day 5, RNA in situ)
- acmsd: (Larval:Protruding-mouth, RNA in situ) PMID:40346140
- acp1 (acid phosphatase 1): (Hatching:Long-pec, RNA in situ) PMID:27920155
- acsl1a: (Adult, RT-PCR) PMID:24330521
- acsl1b: (Hatching:Long-pec, RNA in situ); (Pharyngula:High-pec, RNA in situ)
- acsl3a: (Adult, RT-PCR) PMID:24330521
- acsl3b: (Adult, RT-PCR) PMID:24330521
- acsl4a: (Larval:Day 4, RNA in situ) PMID:24332754; (Adult, RT-PCR) PMID:24330521
- acsl4b (acyl-CoA synthetase long chain family member 4b): (Adult, RT-PCR) PMID:24330521
- acsl6: (Adult, RT-PCR) PMID:24330521
- acta2: (Larval:Day 4, RNA in situ) PMID:19805048; (Larval:Protruding-mouth, RNA in situ) PMID:21925490; 1 more
- actn4: (Pharyngula:Prim-25, RNA in situ) PMID:19842183
- acvr2aa: (Larval:Day 4, RNA in situ) PMID:15977175
- acvr2ba: (Larval:Day 4, RNA in situ) PMID:15977175
- ada: (Pharyngula:High-pec, RNA in situ); (Larval:Day 5, RNA in situ); 1 more
- adamts10: (Adult, RT-PCR) PMID:25879701
- adamts12: (Adult, RT-PCR) PMID:25879701
- adamts14: (Adult, RT-PCR) PMID:25879701
- adamts15a: (Adult, RT-PCR) PMID:25879701
- adamts16: (Hatching:Long-pec, RNA in situ) PMID:29625437; (Adult, RT-PCR) PMID:25879701; 2 more
- adamts17: (Adult, RT-PCR) PMID:25879701
- adamts18 (ADAM metallopeptidase with thrombospondin type 1 motif, 18): (Adult, RT-PCR) PMID:25879701
- adamts2a: (Adult, RT-PCR) PMID:25879701
- adamts3: (Adult, RT-PCR) PMID:25879701
- adamts5: (Adult, RT-PCR) PMID:25879701
- adamts6 (ADAM metallopeptidase with thrombospondin type 1 motif, 6): (Adult, RT-PCR) PMID:25879701
- adamts7: (Adult, RT-PCR) PMID:25879701
- adamts8a: (Adult, RT-PCR) PMID:25879701
- adamts9: (Adult, RNA in situ) PMID:25879701
- adarb1a: (Larval:Protruding-mouth, RNA in situ) PMID:24818983
- adcyap1a: (Adult, RT-PCR) PMID:31031705
- adcyap1b: (Adult, RT-PCR) PMID:35853004; (Adult, RT-PCR) PMID:29535004
- adcyap1r1a: (Adult, RT-PCR) PMID:18757498; (Adult, RT-PCR) PMID:15713535
- adgrg6: (Pharyngula:Prim-15, RNA in situ) PMID:19745155
- adh5 (alcohol dehydrogenase 5): (Hatching:Pec-fin, RNA in situ) PMID:12622732
- adipor1a: (Larval:Protruding-mouth, RNA in situ) PMID:18489000
- adka (adenosine kinase a): (Hatching:Long-pec, RNA in situ); (Pharyngula:High-pec, RNA in situ)
- adra2a: (Adult, RT-PCR) PMID:16000146; (Adult, RNA in situ) PMID:16000146
- adra2b: (Adult, RT-PCR) PMID:16000146
- adra2db: (Adult, RT-PCR) PMID:16000146
- adrb2a: (Adult, RT-PCR) PMID:19540320; (Adult, RT-PCR) PMID:21490253
- adrb2b: (Adult, RT-PCR) PMID:21490253
- afp4: (Adult, RT-PCR) PMID:25013380
- agpat3: (Larval:Day 5, RNA in situ)
- agr1: (Larval:Day 5, RNA in situ) PMID:25630240
- agr2: (Larval:Day 4, RNA in situ) PMID:23352790; (Larval:Protruding-mouth, RNA in situ) PMID:23352790; 2 more
- ahi1: (Pharyngula:Prim-25, RNA in situ) PMID:18785627; (Larval:Day 5, RNA in situ) PMID:18785627
- ahsa1a: (Adult, RT-PCR) PMID:35830921
- ahsa1b: (Adult, RT-PCR) PMID:35830921
- aifm1: (Pharyngula:Prim-25, RNA in situ); (Segmentation:20-25 somites, RNA in situ); 5 more
- akap1b: (Hatching:Long-pec, RNA in situ); (Pharyngula:High-pec, RNA in situ)
- akip1: (Pharyngula:Prim-25, RNA in situ); (Pharyngula:Prim-15, RNA in situ)
- akr7a3: (Hatching:Long-pec, RNA in situ); (Pharyngula:High-pec, RNA in situ)
- akt2l: (Pharyngula:Prim-25, RNA in situ); (Pharyngula:High-pec, RNA in situ); 2 more
- alas1: (Larval:Day 5, RNA in situ); (Larval:Protruding-mouth, RNA in situ)
- aldh9a1a.1: (Larval:Day 5, RNA in situ)
- aldob: (Larval:Protruding-mouth, RNA in situ)
- alpl: (Larval:Day 5, RNA in situ) PMID:16322560
- als2a: (Larval:Day 4, RNA in situ) PMID:30165106
- amer1: (Adult, RT-PCR) PMID:31290212
- amer3: (Adult, RT-PCR) PMID:31290212
- amfra: (Larval:Day 4, RNA in situ) PMID:25064675; (Larval:Day 5, RNA in situ) PMID:25064675
- amy2al1: (Larval:Day 5, RNA in situ)
- angptl1a: (Adult, RT-PCR) PMID:15939380
- angptl6: (Adult, RT-PCR) PMID:15939380
- anxa11a: (Hatching:Long-pec, RNA in situ); (Pharyngula:High-pec, RNA in situ)
- anxa11b: (Pharyngula:Prim-25, RNA in situ); (Hatching:Long-pec, RNA in situ); 2 more
- ap1m1: (Hatching:Long-pec, RNA in situ) PMID:20652956
- ap1m2 (adaptor related protein complex 1 subunit mu 2): (Pharyngula:Prim-5, RNA in situ) PMID:20652956
- apln: (Adult, RT-PCR) PMID:35853004
- aplnra: (Adult, RT-PCR) PMID:35853004
- apoa1a: (Hatching:Pec-fin, RNA in situ) PMID:36775210; (Larval:Protruding-mouth, RNA in situ) PMID:36775210; 1 more
- apoa4a: (Adult, RT-PCR) PMID:35853004
- apoa4b.1: (Hatching:Pec-fin, RNA in situ) PMID:36775210; (Larval:Protruding-mouth, RNA in situ) PMID:36775210; 1 more
- aqp3a (aquaporin 3a): (Adult, RT-PCR) PMID:35853004; (Hatching:Pec-fin, RNA in situ) PMID:36775210; 1 more
- ar: (Adult, RT-PCR) PMID:18590525
- arfip2b: (Hatching:Long-pec, RNA in situ); (Pharyngula:High-pec, RNA in situ)
- arl15b: (Adult, RT-PCR) PMID:29093028
- armc1l: (Pharyngula:High-pec, RNA in situ); (Hatching:Long-pec, RNA in situ)
- arnt2: (Larval:Day 4, RNA in situ) PMID:12151636
- arrdc1a: (Pharyngula:High-pec, RNA in situ); (Pharyngula:Prim-15, RNA in situ); 2 more
- asb8: (Hatching:Long-pec, RNA in situ); (Pharyngula:High-pec, RNA in situ)
- ascl1a: (Hatching:Long-pec, RNA in situ) PMID:23352790; (Pharyngula:High-pec, RNA in situ) PMID:23352790
- aspm: (Hatching:Long-pec, RNA in situ) PMID:21620798
- atic: (Pharyngula:High-pec, RNA in situ); (Hatching:Long-pec, RNA in situ)
- atp1a1a.1: (Larval:Day 5, RNA in situ); (Pharyngula:Prim-5, RNA in situ); 4 more
- atp1a1a.4: (Larval:Day 5, RNA in situ)
- atp5f1a: (Adult, RT-PCR) PMID:31518507
- atp5f1d: (Larval:Day 5, RNA in situ)
- atp5po: (Larval:Protruding-mouth, RNA in situ) PMID:38128843; (Pharyngula:High-pec, RNA in situ); 4 more
- atp6ap1b (ATPase H+ transporting accessory protein 1b): (Adult, RT-PCR) PMID:23375000
- atp6v0ca (ATPase H+ transporting V0 subunit ca): (Adult, RT-PCR) PMID:23375000
- atp6v0d1 (ATPase H+ transporting V0 subunit d1): (Adult, RT-PCR) PMID:23375000
- atp6v1e1b: (Adult, RT-PCR) PMID:23375000
- atp6v1h: (Adult, RT-PCR) PMID:23375000
- atp7a (ATPase copper transporting alpha): (Adult, RT-PCR) PMID:18987288
- atxn2: (Larval:Protruding-mouth, RNA in situ) PMID:30165106; (Larval:Day 4, RNA in situ) PMID:30165106
- baiap2l1a: (Pharyngula:High-pec, RNA in situ); (Hatching:Long-pec, RNA in situ)
- barx1: (Pharyngula:Prim-5, RNA in situ) PMID:18590717; (Larval:Protruding-mouth, RNA in situ) PMID:18590717; 1 more
- baxa: (Adult, RT-PCR) PMID:16888646
- baxb: (Adult, RT-PCR) PMID:16888646
- bbc3: (Adult, RT-PCR) PMID:16888646
- bcl2a: (Adult, RT-PCR) PMID:16888646
- bcl2l10: (Adult, RT-PCR) PMID:16888646
- bco1 (beta-carotene oxygenase 1): (Larval:Day 5, RNA in situ)
- bco2l: (Larval:Day 4, RNA in situ) PMID:22764054; (Larval:Protruding-mouth, RNA in situ) PMID:22764054
- bdnf: (Adult, immunohistochemistry) PMID:26617157
- bhlhe40: (Larval:Day 5, RNA in situ) PMID:16678499
- bhlhe41: (Larval:Protruding-mouth, RNA in situ) PMID:19578937
- bida: (Adult, RT-PCR) PMID:16888646
- bik: (Adult, RT-PCR) PMID:16888646
- bloc1s1: (Larval:Day 5, RNA in situ) PMID:29339408; (Larval:Day 4, RNA in situ) PMID:29339408
- bmp15: (Adult, RT-PCR) PMID:16210364
- bmp2a: (Larval:Day 4, RNA in situ) PMID:22609551
- bmp2b (bone morphogenetic protein 2b): (Larval:Day 4, RNA in situ) PMID:22609551
- bmp4: (Larval:Protruding-mouth, RNA in situ) PMID:19123126; (Larval:Day 4, RNA in situ) PMID:22609551; 2 more
- bmper: (Larval:Protruding-mouth, RNA in situ) PMID:16439480
- bmpr1aa: (Pharyngula:High-pec, RNA in situ) PMID:30324105; (Pharyngula:Prim-5, RNA in situ) PMID:30324105; 3 more
- bmpr2b: (Segmentation:20-25 somites, RNA in situ) PMID:18222420
- bms1: (Larval:Protruding-mouth, RNA in situ) PMID:23021545; (Hatching:Pec-fin, RNA in situ) PMID:23021545
- bnc2: (Adult, RT-PCR) PMID:19956727
- boka: (Adult, RT-PCR) PMID:16888646
- brd2a: (Segmentation:14-19 somites, immunohistochemistry) PMID:28549975; (Pharyngula:Prim-5, immunohistochemistry) PMID:28549975; 2 more
- brpf1: (Hatching:Long-pec, RNA in situ) PMID:18469222; (Larval:Protruding-mouth, RNA in situ) PMID:18469222
- c1qbp (complement C1q binding protein): (Pharyngula:High-pec, RNA in situ); (Hatching:Long-pec, RNA in situ)
- c6.1: (Segmentation:26+ somites, RNA in situ); (Pharyngula:Prim-5, RNA in situ); 5 more
- ca2: (Hatching:Long-pec, RNA in situ) PMID:23565095
- ca8: (Adult, RT-PCR) PMID:23087022
- ca9: (Adult, RT-PCR) PMID:18945954
- cacna1c: (Hatching:Long-pec, RNA in situ) PMID:11702785
- cad: (Pharyngula:High-pec, RNA in situ); (Larval:Protruding-mouth, RNA in situ) PMID:15937129; 4 more
- calr3b: (Hatching:Long-pec, RNA in situ); (Pharyngula:High-pec, RNA in situ)
- camk2b1: (Larval:Protruding-mouth, RNA in situ) PMID:17103413
- camk2g1: (Larval:Protruding-mouth, RNA in situ) PMID:17103413
- capn1 (calpain 1): (Pharyngula:Prim-15, RNA in situ); (Pharyngula:Prim-25, RNA in situ)
- carmil1: (Larval:Protruding-mouth, RNA in situ) PMID:26426389
- carmil3: (Larval:Protruding-mouth, RNA in situ) PMID:26426389
- cart1: (Adult, RT-PCR) PMID:35853004
- cart2: (Adult, RT-PCR) PMID:35853004
- cart3: (Adult, RT-PCR) PMID:35853004
- casp2: (Larval:Day 4, RNA in situ) PMID:29791492
- casp20: (Pharyngula:Prim-5, RNA in situ) PMID:29791492; (Larval:Day 4, RNA in situ) PMID:29791492
- casp3a: (Larval:Day 4, RNA in situ) PMID:29791492
- casp6a: (Pharyngula:Prim-5, RNA in situ) PMID:29791492
- casp9: (Pharyngula:Prim-5, RNA in situ) PMID:29791492; (Larval:Protruding-mouth, RNA in situ) PMID:29791492; 2 more
- caspb: (Larval:Protruding-mouth, RNA in situ) PMID:30076291; (Larval:Day 5, RNA in situ) PMID:30076291; 2 more
- cav1: (Pharyngula:Prim-25, RNA in situ); (Pharyngula:Prim-15, RNA in situ); 2 more
- cbfb: (Larval:Protruding-mouth, RNA in situ) PMID:20605922
- cbx2: (Hatching:Long-pec, RNA in situ) PMID:32230868
- cbx4: (Hatching:Long-pec, RNA in situ) PMID:32230868
- cbx6a: (Hatching:Long-pec, RNA in situ) PMID:32230868
- cbx6b: (Hatching:Long-pec, RNA in situ) PMID:32230868
- cbx7a: (Hatching:Long-pec, RNA in situ) PMID:32230868
- cbx7b: (Hatching:Long-pec, RNA in situ) PMID:32230868
- cbx8a: (Hatching:Long-pec, RNA in situ) PMID:32230868
- cbx8b: (Hatching:Long-pec, RNA in situ) PMID:32230868
- ccka: (Adult, RT-PCR) PMID:35853004
- cckar: (Adult, RT-PCR) PMID:35853004
- ccng1: (Larval:Protruding-mouth, RNA in situ) PMID:16322560
- cd180: (Adult, RT-PCR) PMID:25681741
- cd4-1 (CD4-1 molecule): (Adult, immunohistochemistry) PMID:26083432
- cdca7a: (Hatching:Long-pec, RNA in situ); (Pharyngula:Prim-15, RNA in situ); 2 more
- cdk5rap3: (Larval:Day 5, RNA in situ) PMID:21523853; (Larval:Day 4, RNA in situ) PMID:21523853
- cdkl5: (Larval:Protruding-mouth, RNA in situ) PMID:34913468
- cdo1: (Larval:Day 5, RNA in situ)
- cdx1b: (Hatching:Long-pec, RNA in situ) PMID:18804112; (Hatching:Long-pec, RNA in situ) PMID:18234726; 8 more
- cdx4: (Segmentation:20-25 somites, RNA in situ) PMID:18234725; (Segmentation:14-19 somites, RNA in situ) PMID:18234725
- cebpa: (Pharyngula:Prim-15, RNA in situ); (Pharyngula:High-pec, RNA in situ); 5 more
- cebpb: (Pharyngula:Prim-15, RNA in situ); (Larval:Day 4, RNA in situ) PMID:20961855; 3 more
- cela1.3: (Larval:Day 5, RNA in situ); (Larval:Protruding-mouth, RNA in situ)
- celsr1a: (Hatching:Long-pec, RNA in situ) PMID:35213071; (Pharyngula:Prim-15, RNA in situ) PMID:35213071; 1 more
- cenpw: (Hatching:Long-pec, RNA in situ) PMID:21838932; (Pharyngula:Prim-25, RNA in situ) PMID:21838932
- cep290: (Larval:Day 5, RNA in situ) PMID:21257638
- ces2b: (Larval:Day 5, RNA in situ)
- cfl1: (Larval:Protruding-mouth, RNA in situ); (Larval:Day 5, RNA in situ)
- cfp: (Adult, RT-PCR) PMID:23416932
- chchd10: (Larval:Protruding-mouth, RNA in situ) PMID:30165106; (Hatching:Long-pec, RNA in situ) PMID:30165106; 1 more
- chd7: (Hatching:Long-pec, RNA in situ) PMID:29353058; (Larval:Day 4, RNA in situ) PMID:27418670
- chd8: (Larval:Day 4, RNA in situ) PMID:24998929; (Larval:Protruding-mouth, RNA in situ) PMID:24998929
- chia.2: (Larval:Day 5, RNA in situ); (Larval:Protruding-mouth, RNA in situ)
- chia.3: (Larval:Day 5, RNA in situ)
- chmp2bb: (Larval:Day 4, RNA in situ) PMID:30165106
- chn1: (Larval:Day 4, RNA in situ) PMID:16569702; (Larval:Protruding-mouth, RNA in situ) PMID:16569702; 2 more
- chpf2: (Larval:Protruding-mouth, RNA in situ) PMID:23703795
- chpt1: (Larval:Day 5, RNA in situ)
- chrm2a (cholinergic receptor, muscarinic 2a): (Adult, RT-PCR) PMID:19515979
- churc1: (Larval:Day 4, RNA in situ) PMID:17521969
- cirbpa: (Hatching:Long-pec, RNA in situ); (Larval:Day 5, RNA in situ); 2 more
- cldn11b: (Adult, RT-PCR) PMID:20553723
- cldn12: (Adult, RT-PCR) PMID:20553723
- cldn15a: (Hatching:Long-pec, RNA in situ); (Pharyngula:Prim-25, RNA in situ); 3 more
- cldn15la: (Larval:Day 6, RNA in situ) PMID:33275893; (Adult, RT-PCR) PMID:20553723; 1 more
- cldn15lb: (Hatching:Pec-fin, RNA in situ) PMID:22020048; (Larval:Protruding-mouth, RNA in situ) PMID:22020048
- cldn29: (Larval:Day 5, RNA in situ); (Hatching:Long-pec, RNA in situ); 1 more
- cldn3c: (Larval:Protruding-mouth, RNA in situ)
- cldn3d: (Hatching:Long-pec, RNA in situ); (Pharyngula:High-pec, RNA in situ); 6 more
- cldn7b: (Pharyngula:Prim-5, RNA in situ); (Segmentation:20-25 somites, RNA in situ); 3 more
- cldnb: (Adult, RT-PCR) PMID:20553723
- cldng: (Adult, RT-PCR) PMID:20553723
- clic5b (CLIC family member 5b): (Adult, RT-PCR) PMID:37848494; (Larval:Day 5, RNA in situ); 1 more
- clmpa: (Pharyngula:Prim-5, RNA in situ) PMID:22155368
- clu: (Adult, RT-PCR) PMID:21385939
- cnn1a: (Adult, RT-PCR) PMID:35981053
- cnn2: (Pharyngula:Prim-5, RNA in situ) PMID:16317011; (Pharyngula:Prim-15, RNA in situ) PMID:16317011
- cnnm2a: (Adult, RT-PCR) PMID:23636770
- cnnm2b: (Adult, RT-PCR) PMID:23636770
- cnot3a: (Larval:Day 4, RNA in situ) PMID:31231471; (Adult, RT-PCR) PMID:31231471
- cnot3b: (Larval:Day 4, RNA in situ) PMID:31231471; (Adult, RT-PCR) PMID:31231471
- cnr1: (Adult, RT-PCR) PMID:35853004; (Larval:Protruding-mouth, RNA in situ) PMID:35168237
- cobll1b: (Pharyngula:High-pec, RNA in situ); (Pharyngula:Prim-15, RNA in situ); 2 more
- col12a1a: (Larval:Protruding-mouth, immunohistochemistry) PMID:18983916
- col14a1a: (Larval:Protruding-mouth, immunohistochemistry) PMID:23325806; (Larval:Protruding-mouth, RNA in situ) PMID:23325806
- col18a1a: (Hatching:Long-pec, RNA in situ); (Pharyngula:High-pec, RNA in situ)
- col4a1: (Pharyngula:Prim-25, RT-PCR) PMID:37002899
- col4a2: (Pharyngula:Prim-25, RT-PCR) PMID:37002899
- col4a5: (Larval:Day 4, RNA in situ) PMID:17982451; (Larval:Day 4, RNA in situ) PMID:35716957; 1 more
- col4a6: (Pharyngula:Prim-25, RT-PCR) PMID:37002899; (Larval:Day 4, RNA in situ) PMID:35716957
- col6a1: (Larval:Protruding-mouth, RNA in situ) PMID:31882701; (Hatching:Long-pec, RNA in situ) PMID:31882701
- col6a2: (Larval:Day 5, RNA in situ); (Hatching:Long-pec, RNA in situ) PMID:31882701
- col6a3: (Hatching:Long-pec, RNA in situ) PMID:31882701
- comta: (Adult, RT-PCR) PMID:28844929
- comtb: (Adult, RT-PCR) PMID:28844929
- coro2aa: (Pharyngula:Prim-25, RNA in situ); (Pharyngula:Prim-15, RNA in situ)
- coxfa4b: (Larval:Day 5, RNA in situ)
- cp: (Larval:Day 5, RNA in situ)
- cpsf1: (Larval:Day 4, RNA in situ) PMID:21330472; (Larval:Protruding-mouth, RNA in situ) PMID:21330472; 1 more
- cpsf6: (Larval:Protruding-mouth, RNA in situ)
- crabp1b: (Adult, RT-PCR) PMID:16008556
- crabp2a: (Hatching:Long-pec, RNA in situ); (Pharyngula:High-pec, RNA in situ)
- crb3a: (Hatching:Long-pec, RNA in situ) PMID:16713951
- crb3b: (Larval:Protruding-mouth, RNA in situ) PMID:16713951; (Hatching:Long-pec, RNA in situ) PMID:16713951
- creld2: (Larval:Day 5, RNA in situ)
- crp1: (Adult, RT-PCR) PMID:28915434
- crp2: (Adult, RT-PCR) PMID:28915434
- crp3: (Adult, RT-PCR) PMID:28915434
- crp4: (Adult, RT-PCR) PMID:28915434
- crp5: (Adult, RT-PCR) PMID:28915434
- crp6: (Adult, RT-PCR) PMID:28915434
- crp7: (Adult, RT-PCR) PMID:28915434
- cry3a: (Larval:Protruding-mouth, RNA in situ) PMID:32848183; (Hatching:Long-pec, RNA in situ) PMID:32848183
- cse1l: (Larval:Day 5, RNA in situ) PMID:20933420; (Larval:Day 4, RNA in situ) PMID:20933420; 1 more
- csf3b: (Adult, RT-PCR) PMID:24128862
- ctcf: (Hatching:Long-pec, RNA in situ) PMID:16647825; (Larval:Protruding-mouth, RNA in situ) PMID:21288905
- ctsla: (Adult, RT-PCR) PMID:35853004
- cxadr: (Larval:Day 4, immunohistochemistry) PMID:18062954; (Hatching:Long-pec, RNA in situ) PMID:18062954
- cyc1: (Hatching:Long-pec, RNA in situ); (Pharyngula:High-pec, RNA in situ)
- cygb1: (Adult, RT-PCR) PMID:26721561; (Adult, RT-PCR) PMID:16199220
- cygb2 (cytoglobin 2): (Adult, RT-PCR) PMID:16199220
- cyp1a: (Larval:Day 5, RNA in situ) PMID:12151636; (Larval:Day 5, immunohistochemistry) PMID:12151636; 3 more
- cyp1b1: (Adult, RT-PCR) PMID:17445853
- cyp1c1: (Adult, RT-PCR) PMID:17445853
- cyp1c2: (Adult, RT-PCR) PMID:17445853
- cyp1d1: (Adult, RT-PCR) PMID:19103147
- cyp2k16: (Pharyngula:High-pec, RNA in situ); (Hatching:Long-pec, RNA in situ); 2 more
- cyp3a65 (cytochrome P450, family 3, subfamily A, polypeptide 65): (Adult, RT-PCR) PMID:15922010; (Larval:Protruding-mouth, RNA in situ) PMID:15922010; 1 more
- cyp3c1: (Larval:Day 5, RNA in situ) PMID:16414346
- cyria: (Pharyngula:Prim-15, RNA in situ); (Pharyngula:Prim-25, RNA in situ)
- dao.2: (Larval:Day 4, RNA in situ); (Hatching:Pec-fin, RNA in situ); 2 more
- dbi: (Adult, RT-PCR) PMID:35853004
- dbt: (Larval:Day 4, RNA in situ) PMID:22046030; (Hatching:Long-pec, RNA in situ) PMID:22046030
- dcc: (Larval:Day 5, RNA in situ) PMID:16028271
- ddit4: (Adult, RT-PCR) PMID:23300740
- ddx18: (Hatching:Long-pec, RNA in situ) PMID:21653321
- ddx21: (Pharyngula:Prim-15, RNA in situ); (Hatching:Long-pec, RNA in situ); 2 more
- ddx27: (Hatching:Long-pec, RNA in situ); (Pharyngula:High-pec, RNA in situ)
- defbl1: (Adult, RT-PCR) PMID:16540171
- defbl2 (defensin, beta-like 2): (Adult, RT-PCR) PMID:16540171
- defbl3: (Adult, RT-PCR) PMID:16540171
- dgat1a (diacylglycerol O-acyltransferase 1a): (Adult, RT-PCR) PMID:32710562
- dhrs9: (Larval:Day 4, RNA in situ) PMID:15967793; (Larval:Protruding-mouth, RNA in situ) PMID:15967793
- diabloa: (Hatching:Long-pec, RNA in situ); (Pharyngula:High-pec, RNA in situ)
- dlb: (Juvenile:Days 45-89, RT-PCR) PMID:15689380; (Juvenile:Days 30-44, RT-PCR) PMID:15689380
- dlc (deltaC): (Juvenile:Days 45-89, RT-PCR) PMID:15689380; (Juvenile:Days 30-44, RT-PCR) PMID:15689380
- dld: (Larval:Day 4, immunohistochemistry) PMID:15689380; (Juvenile:Days 45-89, RT-PCR) PMID:15689380; 2 more
- dnase1l4.1: (Segmentation:26+ somites, RNA in situ); (Pharyngula:Prim-5, RNA in situ); 1 more
- dnase2b: (Adult, RT-PCR) PMID:25127661
- dnmt1: (Hatching:Long-pec, RNA in situ) PMID:32848183; (Larval:Protruding-mouth, RNA in situ) PMID:32848183
- dnmt3aa: (Adult, RT-PCR) PMID:22450363
- dnmt3ab: (Adult, RT-PCR) PMID:22450363
- dnmt3ba: (Adult, RT-PCR) PMID:22450363
- dnmt3bb.1: (Pharyngula:Prim-15, RNA in situ); (Pharyngula:Prim-25, RNA in situ); 3 more
- dnmt3bb.2: (Adult, RT-PCR) PMID:22450363
- dnmt3bb.3: (Adult, RT-PCR) PMID:22450363
- dnttip2 (deoxynucleotidyltransferase, terminal, interacting protein 2): (Pharyngula:High-pec, RNA in situ); (Pharyngula:Prim-25, RNA in situ); 2 more
- dpt: (Larval:Days 21-29, RNA in situ) PMID:23266816; (Adult, RT-PCR) PMID:23266816
- dre-mir-462: (Larval:Protruding-mouth, RNA in situ) PMID:26265472
- dre-mir-731: (Larval:Protruding-mouth, RNA in situ) PMID:26265472
- dspa: (Larval:Day 5, RNA in situ) PMID:29522173; (Pharyngula:Prim-15, RNA in situ); 7 more
- dusp6: (Adult, RT-PCR) PMID:29544468
- dut: (Pharyngula:Prim-25, RNA in situ); (Pharyngula:Prim-15, RNA in situ)
- dysf: (Adult, RT-PCR) PMID:21893049
- echs1: (Larval:Day 5, RNA in situ)
- eif2b3: (Hatching:Long-pec, RNA in situ); (Larval:Protruding-mouth, RNA in situ)
- eif3ea: (Larval:Day 4, immunohistochemistry) PMID:17895999
- eif3ha: (Hatching:Long-pec, RNA in situ) PMID:20503360; (Larval:Protruding-mouth, RNA in situ) PMID:20503360
- eif3i: (Hatching:Long-pec, RNA in situ); (Larval:Protruding-mouth, RNA in situ); 1 more
- eif3ja: (Pharyngula:Prim-25, RNA in situ); (Hatching:Long-pec, RNA in situ); 2 more
- eif3m: (Hatching:Pec-fin, RNA in situ) PMID:17651719
- elavl3: (Larval:Day 4, RNA in situ) PMID:36117635
- elf3: (Larval:Day 4, RNA in situ) PMID:36383615; (Hatching:Long-pec, RNA in situ) PMID:36383615; 1 more
- enpep: (Hatching:Long-pec, RNA in situ); (Segmentation:20-25 somites, RNA in situ); 6 more
- enpp2: (Adult, RT-PCR) PMID:30629186
- enpp2l: (Adult, RT-PCR) PMID:30629186
- epas1a (endothelial PAS domain protein 1a): (Adult, RT-PCR) PMID:24613281
- epas1b: (Adult, RT-PCR) PMID:24613281; (Adult, RT-PCR) PMID:16997637
- epcam: (Hatching:Long-pec, RNA in situ); (Segmentation:26+ somites, RNA in situ); 6 more
- ephb4a: (Pharyngula:Prim-5, RNA in situ) PMID:18094332
- ephx2: (Pharyngula:Prim-15, RNA in situ); (Hatching:Long-pec, RNA in situ); 5 more
- epoa: (Adult, RT-PCR) PMID:17706649; (Adult, RT-PCR) PMID:17579187
- epor: (Adult, RT-PCR) PMID:17579187
- eps8l3b: (Larval:Day 5, RNA in situ)
- esco2: (Larval:Day 4, RNA in situ) PMID:21637801
- esf1: (Larval:Day 5, RNA in situ) PMID:30073783
- esrp1: (Larval:Day 5, RNA in situ) PMID:29180615
- esrp2: (Larval:Day 5, RNA in situ) PMID:29180615
- etv5b: (Segmentation:26+ somites, RNA in situ); (Segmentation:20-25 somites, RNA in situ); 3 more
- etv6: (Larval:Day 6, RNA in situ) PMID:25281506; (Larval:Protruding-mouth, RNA in situ) PMID:25281506
- evx1: (Segmentation:26+ somites, RNA in situ) PMID:11091087; (Segmentation:26+ somites, RNA in situ); 7 more
- ewsr1b: (Larval:Protruding-mouth, RNA in situ) PMID:30165106; (Larval:Day 4, RNA in situ) PMID:30165106
- exorh: (Adult, expression assay) PMID:26450929
- ezh1: (Hatching:Long-pec, RNA in situ) PMID:30867490
- ezh2: (Larval:Protruding-mouth, RNA in situ) PMID:27145952; (Larval:Protruding-mouth, RNA in situ) PMID:30677064; 1 more
- ezrb: (Pharyngula:Prim-15, RNA in situ); (Pharyngula:Prim-5, RNA in situ); 5 more
- f11r.1: (Pharyngula:High-pec, RNA in situ); (Larval:Day 5, RNA in situ); 1 more
- f2r (coagulation factor II thrombin receptor): (Hatching:Long-pec, RNA in situ) PMID:21181945; (Larval:Protruding-mouth, RNA in situ) PMID:21181945
- f2rl1.2: (Larval:Protruding-mouth, RNA in situ) PMID:21181945; (Hatching:Long-pec, RNA in situ) PMID:21181945
- fa2h: (Pharyngula:High-pec, RNA in situ); (Hatching:Long-pec, RNA in situ)
- fabp2: (Larval:Day 5, RNA in situ) PMID:19011686; (Larval:Day 4, RNA in situ) PMID:15967793; 13 more
- fanca: (Larval:Protruding-mouth, RNA in situ) PMID:19101574
- fas: (Adult, RT-PCR) PMID:25071022
- faslg: (Adult, RT-PCR) PMID:25071022
- fasn: (Adult, RT-PCR) PMID:32710562
- fat1a: (Adult, RT-PCR) PMID:15749076; (Larval:Day 6, RNA in situ) PMID:15749076; 1 more
- fbp1b: (Hatching:Long-pec, RNA in situ); (Pharyngula:High-pec, RNA in situ); 2 more
- fbxo25: (Larval:Day 5, RNA in situ)
- fdx1: (Larval:Day 5, RNA in situ) PMID:26650568; (Larval:Day 5, RNA in situ) PMID:29486070
- fev: (Larval:Protruding-mouth, RNA in situ) PMID:32867764
- fgf10a: (Larval:Protruding-mouth, RNA in situ) PMID:21925490; (Larval:Protruding-mouth, RNA in situ) PMID:19422819
- fgf10b: (Hatching:Long-pec, RNA in situ) PMID:25326376
- fgf24: (Pharyngula:Prim-25, RNA in situ) PMID:17942484; (Pharyngula:Prim-5, RNA in situ); 2 more
- fgfr2: (Larval:Protruding-mouth, RNA in situ) PMID:21925490
- fgfrl1b: (Pharyngula:Prim-5, RNA in situ); (Pharyngula:Prim-5, RNA in situ) PMID:17011755; 5 more
- fkbp5: (Larval:Day 5, RNA in situ) PMID:24796658; (Larval:Day 6, RNA in situ) PMID:24796658
- flna: (Adult, RT-PCR) PMID:35981053; (Pharyngula:Prim-5, RNA in situ) PMID:35981053
- flnba: (Hatching:Long-pec, RNA in situ); (Pharyngula:Prim-25, RNA in situ); 5 more
- flt3 (fms related receptor tyrosine kinase 3): (Larval:Protruding-mouth, RNA in situ) PMID:24591202; (Hatching:Long-pec, RNA in situ) PMID:24591202

Structure: gut
The alimentary or digestive tract, and associated organs.
Identifier: ZFA:0000112
Synonyms: alimentary canal; enteric tract; gut tube
Parent terms: is a anatomical entity; is a anatomical group; part of digestive system
Child terms with annotated genes: proctodeum (49); esophagus (45); enteric nervous system (27); stomodeum (16); enteric musculature (6); intestine (1537); gut epithelium (100); presumptive swim bladder (7); cloaca (159); gut endothelial cell (3); gut absorptive cell (3)
